# RSPO2

Organism: Homo sapiens
Source: miEAA, miRTarBase mature

microRNAs (2):
hsa-miR-335-5p, hsa-miR-15a-3p
